# GLIS1 (GLIS family zinc finger 1) (part 1 of 4)

Organism: Homo sapiens
Source: TFLink, small- and large-scale evidence

Targets (12655):
A1BG, AAAS, AACS, AADAT, AAGAB, AAK1, AAMDC, AAMP, AANAT, AAR2, AARD, AARS1, AARS2, AARSD1, AASDH, AASDHPPT, AASS, AATF, ABAT, ABCA2, ABCA3, ABCA4, ABCA5, ABCA7, ABCB10,
ABCB6, ABCB8, ABCB9, ABCC10, ABCC12, ABCC3, ABCC4, ABCC5, ABCD1, ABCD2, ABCD3, ABCD4, ABCE1, ABCF2, ABCF3, ABCG1, ABCG2, ABCG4, ABHD1, ABHD10, ABHD11, ABHD12, ABHD13, ABHD14A, ABHD14A-ACY1,
ABHD14B, ABHD15, ABHD16A, ABHD17A, ABHD17B, ABHD17C, ABHD18, ABHD2, ABHD3, ABHD4, ABHD5, ABHD8, ABI1, ABI2, ABI3BP, ABITRAM, ABL1, ABL2, ABLIM1, ABLIM2, ABLIM3, ABR, ABRACL, ABRAXAS1, ABT1,
ABTB1, ABTB2, ABTB3, ACAA1, ACAA2, ACACA, ACACB, ACAD10, ACAD11, ACAD8, ACAD9, ACADL, ACADM, ACADS, ACADSB, ACADVL, ACAN, ACAP3, ACAT1, ACAT2, ACBD3, ACBD4, ACBD5, ACBD6, ACBD7,
ACCS, ACD, ACE, ACER2, ACER3, ACHE, ACIN1, ACKR2, ACO1, ACO2, ACOT1, ACOT11, ACOT13, ACOT2, ACOT7, ACOT8, ACOT9, ACOX1, ACOX3, ACOXL, ACP2, ACP6, ACRBP, ACSF2, ACSL1,
ACSL3, ACSL4, ACSS2, ACSS3, ACTA2, ACTB, ACTBL2, ACTG1, ACTL6A, ACTL6B, ACTMAP, ACTN1, ACTN2, ACTN3, ACTN4, ACTR10, ACTR2, ACTR3, ACTR3C, ACTR6, ACTR8, ACTRT2, ACVR1, ACVR1B, ACVR2A,
ACVR2B, ACY1, ACY3, ACYP1, ACYP2, ADA, ADAM10, ADAM11, ADAM12, ADAM15, ADAM17, ADAM19, ADAM22, ADAM23, ADAM29, ADAM33, ADAM8, ADAM9, ADAMTS1, ADAMTS10, ADAMTS12, ADAMTS13, ADAMTS14, ADAMTS15, ADAMTS16,
ADAMTS17, ADAMTS18, ADAMTS19, ADAMTS2, ADAMTS20, ADAMTS3, ADAMTS6, ADAMTS7, ADAMTS9, ADAMTSL1, ADAMTSL3, ADAMTSL4, ADAMTSL5, ADAP1, ADAP2, ADAR, ADARB1, ADARB2, ADAT2, ADAT3, ADCK2, ADCK5, ADCY1, ADCY3, ADCY5,
ADCY6, ADCY7, ADCY9, ADCYAP1, ADCYAP1R1, ADD1, ADD2, ADD3, ADGRA1, ADGRA2, ADGRA3, ADGRB2, ADGRB3, ADGRE2, ADGRE3, ADGRE5, ADGRF2P, ADGRF3, ADGRF5, ADGRG1, ADGRG6, ADGRL1, ADGRL3, ADGRV1, ADH5,
ADHFE1, ADI1, ADIG, ADIPOR1, ADIPOR2, ADISSP, ADK, ADM, ADM5, ADNP, ADNP2, ADO, ADORA1, ADORA2A, ADORA2B, ADPGK, ADPRHL1, ADPRM, ADPRS, ADRA1A, ADRA1B, ADRA1D, ADRA2A, ADRA2B, ADRB1,
ADRB3, ADRM1, ADSL, ADSS1, ADSS2, AEBP1, AEBP2, AEN, AFAP1, AFAP1L1, AFAP1L2, AFDN, AFF1, AFF3, AFF4, AFG1L, AFG2A, AFG2B, AFG3L2, AFMID, AFTPH, AGA, AGAP1, AGAP2, AGAP3,
AGBL3, AGBL4, AGBL5, AGFG1, AGFG2, AGGF1, AGK, AGL, AGMO, AGO1, AGO2, AGO3, AGO4, AGPAT1, AGPAT2, AGPAT3, AGPAT4, AGPAT5, AGPS, AGR2, AGRN, AGTPBP1, AGTRAP, AGXT, AHCTF1,
AHCY, AHCYL1, AHCYL2, AHDC1, AHI1, AHNAK, AHNAK2, AHRR, AHSA1, AHSA2P, AIDA, AIF1L, AIFM1, AIFM2, AIG1, AIP, AIRE, AIRIM, AJUBA, AK1, AK2, AK3, AK4, AK5, AK6,
AK7, AK8, AK9, AKAIN1, AKAP1, AKAP10, AKAP11, AKAP12, AKAP13, AKAP17A, AKAP19, AKAP3, AKAP5, AKAP7, AKAP8, AKAP8L, AKAP9, AKIP1, AKIRIN1, AKIRIN2, AKNA, AKR1A1, AKR1B1, AKR1D1, AKR7A2,
AKT1, AKT1S1, AKT2, AKT3, AKTIP, ALAD, ALAS1, ALCAM, ALDH16A1, ALDH18A1, ALDH1A1, ALDH1A2, ALDH1A3, ALDH1B1, ALDH1L1, ALDH1L2, ALDH2, ALDH3A2, ALDH3B1, ALDH7A1, ALDH9A1, ALDOA, ALDOC, ALG1, ALG10,
ALG10B, ALG11, ALG12, ALG13, ALG14, ALG1L1P, ALG2, ALG3, ALG5, ALG6, ALG8, ALG9, ALK, ALKAL1, ALKAL2, ALKBH2, ALKBH3, ALKBH4, ALKBH5, ALKBH6, ALKBH7, ALKBH8, ALOX12, ALOX12B, ALOX15,
ALOX5, ALOXE3, ALPK1, ALPK2, ALPL, ALPP, ALS2, ALX1, ALYREF, AMACR, AMBRA1, AMD1, AMDHD1, AMDHD2, AMER1, AMER2, AMER3, AMFR, AMH, AMHR2, AMIGO1, AMIGO2, AMMECR1, AMMECR1L, AMN,
AMN1, AMOT, AMOTL1, AMOTL2, AMPD2, AMPD3, AMPH, AMZ2, ANAPC1, ANAPC10, ANAPC11, ANAPC13, ANAPC15, ANAPC16, ANAPC2, ANAPC4, ANAPC5, ANAPC7, ANG, ANGEL1, ANGEL2, ANGPT2, ANGPTL2, ANGPTL6, ANK1,
ANK2, ANK3, ANKDD1B, ANKEF1, ANKFN1, ANKFY1, ANKH, ANKIB1, ANKLE2, ANKMY2, ANKRA2, ANKRD1, ANKRD10, ANKRD11, ANKRD12, ANKRD13A, ANKRD13B, ANKRD13C, ANKRD13C-DT, ANKRD13D, ANKRD16, ANKRD17, ANKRD18A, ANKRD18B, ANKRD2,
ANKRD20A3P, ANKRD20A4P, ANKRD20A8P, ANKRD22, ANKRD23, ANKRD24, ANKRD27, ANKRD28, ANKRD29, ANKRD31, ANKRD33B, ANKRD34A, ANKRD34B, ANKRD36B, ANKRD37, ANKRD39, ANKRD40, ANKRD42, ANKRD46, ANKRD49, ANKRD50, ANKRD52, ANKRD54, ANKRD6, ANKRD63,
ANKRD65, ANKRD7, ANKS1A, ANKS1B, ANKS3, ANKS6, ANLN, ANO1, ANO10, ANO3, ANO4, ANO5, ANO6, ANO7, ANO8, ANO9, ANOS1, ANP32A, ANP32B, ANP32E, ANTKMT, ANTXR1, ANTXR2, ANTXRL, ANXA11,
ANXA2, ANXA2R, ANXA3, ANXA4, ANXA5, ANXA6, ANXA7, ANXA9, AOAH, AOC1, AOPEP, AP1AR, AP1B1, AP1G1, AP1G2, AP1M1, AP1M2, AP1S1, AP1S2, AP1S3, AP2A1, AP2B1, AP2M1, AP2S1, AP3B1,
AP3B2, AP3D1, AP3M1, AP3M2, AP3S1, AP3S2, AP4B1, AP4E1, AP4M1, AP4S1, AP5B1, AP5M1, AP5S1, AP5Z1, APAF1, APBA1, APBA2, APBA3, APBB1, APBB2, APBB3, APC, APC2, APCDD1, APEH,
APEX1, APEX2, APH1A, APH1B, API5, APIP, APLF, APLN, APLP1, APLP2, APMAP, APOBEC3B, APOBEC3C, APOBEC3D, APOBEC3F, APOBEC3G, APOBEC3H, APOC1, APOD, APOE, APOL2, APOL3, APOL4, APOLD1, APOM,
APOO, APP, APPBP2, APPL1, APRT, APTX, AQP1, AQP10, AQP3, AQP4, AQP5, AQP6, AQP7, AQR, AR, ARAF, ARAP1, ARAP2, ARAP3, ARB2A, ARC, AREG, ARF1, ARF3, ARF4,
ARF5, ARFGAP1, ARFGAP2, ARFGAP3, ARFGEF1, ARFGEF2, ARFGEF3, ARFIP1, ARFRP1, ARG2, ARHGAP1, ARHGAP10, ARHGAP11B, ARHGAP18, ARHGAP19, ARHGAP20, ARHGAP21, ARHGAP22, ARHGAP23, ARHGAP24, ARHGAP26, ARHGAP27, ARHGAP28, ARHGAP29, ARHGAP31,
ARHGAP32, ARHGAP33, ARHGAP35, ARHGAP4, ARHGAP40, ARHGAP42, ARHGAP44, ARHGAP45, ARHGAP5, ARHGAP8, ARHGDIA, ARHGDIG, ARHGEF1, ARHGEF10, ARHGEF11, ARHGEF12, ARHGEF16, ARHGEF17, ARHGEF18, ARHGEF19, ARHGEF2, ARHGEF25, ARHGEF26, ARHGEF28, ARHGEF3,
ARHGEF37, ARHGEF39, ARHGEF4, ARHGEF40, ARHGEF6, ARHGEF7, ARID1A, ARID1B, ARID2, ARID3A, ARID3B, ARID3C, ARID4A, ARID4B, ARID5B, ARIH1, ARIH2, ARK2C, ARK2N, ARL1, ARL10, ARL14EP, ARL14EPL, ARL15, ARL16,
ARL2, ARL2-SNX15, ARL2BP, ARL3, ARL4A, ARL4C, ARL4D, ARL5B, ARL6, ARL6IP1, ARL6IP4, ARL6IP6, ARL8A, ARL8B, ARMC10, ARMC2, ARMC3, ARMC5, ARMC6, ARMC7, ARMC8, ARMC9, ARMCX2, ARMCX4, ARMCX5,
ARMCX6, ARMH3, ARMH4, ARNT, ARNT2, ARPC1A, ARPC2, ARPC3, ARPC4, ARPC4-TTLL3, ARPC5, ARPC5L, ARPIN, ARPIN-AP3S2, ARPP19, ARRB1, ARRB2, ARRDC1, ARRDC2, ARRDC3, ARRDC4, ARSB, ARSG, ARSJ, ARSK,
ART1, ART5, ARTN, ARV1, ARVCF, AS3MT, ASAH1, ASAH2B, ASAP1, ASAP2, ASAP3, ASB1, ASB10, ASB13, ASB16, ASB2, ASB3, ASB4, ASB5, ASB6, ASB7, ASB8, ASCC1, ASCC3, ASCL5,
ASDURF, ASF1A, ASF1B, ASGR1, ASH1L, ASH2L, ASIC1, ASIC2, ASIC3, ASL, ASMTL, ASNS, ASNSD1, ASPDH, ASPG, ASPH, ASPHD1, ASPHD2, ASPNAT, ASPSCR1, ASS1, ASTE1, ASTL, ASTN1, ASTN2,
ASXL1, ASXL2, ATAD1, ATAD2, ATAD2B, ATAD3A, ATAD3B, ATAD5, ATAT1, ATE1, ATF1, ATF2, ATF3, ATF4, ATF5, ATF6, ATF6B, ATF7, ATF7-NPFF, ATF7IP, ATG10, ATG101, ATG12, ATG13, ATG14,
ATG16L1, ATG16L2, ATG2B, ATG3, ATG4A, ATG4B, ATG4C, ATG4D, ATG5, ATG7, ATG9A, ATIC, ATL1, ATL2, ATMIN, ATN1, ATOH1, ATOH8, ATOSA, ATOSB, ATOX1, ATP11A, ATP11B, ATP11C, ATP12A,
ATP13A1, ATP13A2, ATP13A3, ATP13A4, ATP1A1, ATP1A3, ATP1B1, ATP1B2, ATP1B3, ATP23, ATP2A1, ATP2A2, ATP2A3, ATP2B1, ATP2B2, ATP2B3, ATP2B4, ATP2C1, ATP2C2, ATP4A, ATP5F1A, ATP5F1B, ATP5F1C, ATP5F1D, ATP5IF1,
ATP5MC1, ATP5MC2, ATP5MC3, ATP5ME, ATP5MF, ATP5MF-PTCD1, ATP5MJ, ATP5MK, ATP5PB, ATP5PD, ATP5PF, ATP5PO, ATP6AP1, ATP6AP2, ATP6V0A1, ATP6V0A2, ATP6V0B, ATP6V0C, ATP6V0D1, ATP6V0E2, ATP6V1B1, ATP6V1B2, ATP6V1C2, ATP6V1D, ATP6V1E1,
ATP6V1E2, ATP6V1G2, ATP6V1G2-DDX39B, ATP6V1H, ATP7A, ATP7B, ATP8A1, ATP8A2, ATP8B1, ATP8B2, ATP8B3, ATP8B4, ATP9A, ATP9B, ATPAF1, ATPAF2, ATPSCKMT, ATRIP, ATRN, ATRNL1, ATRX, ATXN1, ATXN10, ATXN1L, ATXN2,
ATXN2L, ATXN7, ATXN7L1, ATXN7L2, ATXN7L3, ATXN7L3B, AUNIP, AUP1, AURKA, AURKAIP1, AURKB, AUTS2, AVL9, AVP, AVPI1, AVPR1A, AVPR1B, AVPR2, AXDND1, AXIN1, AXIN2, AXL, AZIN1, AZIN2, B3GALNT1,
B3GALNT2, B3GALT5, B3GALT6, B3GAT1, B3GAT2, B3GAT3, B3GNT2, B3GNT3, B3GNT4, B3GNT5, B3GNT8, B4GALNT1, B4GALNT3, B4GALNT4, B4GALT1, B4GALT2, B4GALT3, B4GALT4, B4GALT5, B4GALT6, B4GALT7, B4GAT1, B9D1, B9D2, BAALC,
BABAM1, BABAM2, BACE1, BACH1, BACH2, BAD, BAG2, BAG4, BAG5, BAG6, BAHCC1, BAHD1, BAIAP2, BAIAP2L1, BAIAP3, BAK1, BAMBI, BANF1, BANK1, BANP, BAP1, BAP18, BARHL1, BARHL2, BARX2,
BASP1, BATF2, BATF3, BAX, BAZ1A, BAZ1B, BAZ2A, BAZ2B, BBC3, BBIP1, BBLN, BBOF1, BBS1, BBS10, BBS12, BBS2, BBS4, BBS7, BBS9, BBX, BCAM, BCAP29, BCAP31, BCAR1, BCAR3,
BCAS2, BCAS3, BCAS4, BCAT1, BCAT2, BCKDHA, BCKDHB, BCKDK, BCL10, BCL11A, BCL2, BCL2L1, BCL2L11, BCL2L12, BCL2L13, BCL2L14, BCL2L2, BCL3, BCL6B, BCL7A, BCL7B, BCL7C, BCL9, BCL9L, BCLAF1,
BCOR, BCORL1, BCR, BCS1L, BDKRB2, BDNF, BDP1, BEAN1, BECN1, BEGAIN, BEND3, BEND4, BEND5, BEND6, BEST1, BEST3, BET1, BEX1, BEX2, BEX3, BEX4, BFSP1, BGLAP, BHLHA15, BHLHE23,
BHLHE40, BHLHE41, BICC1, BICD1, BICD2, BICDL1, BICDL2, BICRA, BICRAL, BIK, BIN1, BIN3, BIRC2, BIRC3, BIRC5, BIRC6, BIRC7, BIVM, BKGD, BLCAP, BLM, BLMH, BLNK, BLOC1S1, BLOC1S2,
BLOC1S3, BLOC1S4, BLOC1S5, BLOC1S5-TXNDC5, BLOC1S6, BLTP1, BLTP2, BLTP3B, BLVRA, BLVRB, BLZF1, BMAL1, BMAL2, BMERB1, BMF, BMI1, BMP1, BMP2, BMP2K, BMP3, BMP4, BMP6, BMP7, BMP8B, BMPER,
BMPR1A, BMPR1B, BMS1, BNC1, BNC2, BNIP1, BNIP2, BNIP3L, BOC, BOD1L1, BOLA1, BOLA3, BOP1, BORA, BORCS5, BORCS8, BPHL, BPIFB1, BPNT1, BPNT2, BPTF, BRAF, BRAP, BRAT1, BRCA1,
BRCA2, BRCC3, BRD1, BRD10, BRD2, BRD3, BRD3OS, BRD4, BRD8, BRD9, BRF1, BRF2, BRI3, BRI3BP, BRICD5, BRINP2, BRIP1, BRIX1, BRK1, BRME1, BRMS1, BRMS1L, BROX, BRPF1, BRPF3,
BRSK1, BRSK2, BRWD1, BRWD3, BSCL2, BSDC1, BSG, BSN, BSND, BSPH1, BSPRY, BST2, BTAF1, BTBD1, BTBD10, BTBD19, BTBD3, BTBD6, BTBD7, BTC, BTD, BTF3, BTF3L4, BTG1, BTG2,
BTG3, BTG4, BTK, BTN3A3, BTNL9, BTRC, BUB1, BUB3, BUD13, BUD23, BYSL, BZW1, BZW2, C10orf143, C10orf53, C10orf62, C10orf67, C10orf71, C10orf90, C11orf24, C11orf52, C11orf65, C11orf71, C11orf91, C11orf96,
C11orf98, C12orf42, C12orf43, C12orf57, C12orf60, C12orf76, C14orf119, C14orf132, C14orf180, C14orf39, C14orf93, C15orf61, C15orf62, C16orf46, C16orf54, C16orf86, C16orf89, C17orf100, C17orf113, C17orf58, C17orf75, C18orf21, C18orf32, C19orf12, C19orf25,
C19orf38, C19orf44, C19orf47, C19orf48P, C19orf53, C19orf73, C19orf81, C19orf85, C1D, C1GALT1, C1GALT1C1, C1GALT1C1L, C1orf105, C1orf122, C1orf159, C1orf167, C1orf174, C1orf21, C1orf210, C1orf216, C1orf226, C1orf232, C1orf35, C1orf50, C1orf52,
C1orf53, C1orf54, C1orf56, C1orf74, C1orf94, C1QBP, C1QL1, C1QL2, C1QL3, C1QL4, C1QTNF1, C1QTNF12, C1QTNF2, C1QTNF6, C1QTNF8, C1R, C1RL, C2, C20orf141, C20orf173, C20orf204, C20orf96, C21orf58, C21orf91, C22orf15,
C22orf23, C22orf39, C22orf46P, C2CD2L, C2CD3, C2CD4C, C2CD5, C2orf15, C2orf42, C2orf68, C2orf69, C2orf76, C2orf81, C3AR1, C3orf38, C3orf52, C3orf80, C4orf33, C4orf36, C4orf46, C4orf51, C5AR1, C5orf15, C5orf22, C5orf24,
C5orf34, C5orf52, C5orf63, C6orf118, C6orf120, C6orf132, C6orf136, C6orf141, C6orf47, C6orf58, C6orf62, C6orf89, C7orf25, C8G, C8orf33, C8orf44, C8orf48, C8orf58, C8orf74, C8orf76, C8orf88, C9, C9orf40, C9orf43, C9orf72,
C9orf78, C9orf85, CA11, CA12, CA13, CA14, CA2, CA4, CA5B, CA8, CAAP1, CAB39L, CABCOCO1, CABIN1, CABLES1, CABLES2, CABP1, CABYR, CACFD1, CACHD1, CACNA1A, CACNA1C, CACNA1D, CACNA1G, CACNA1H,
CACNA2D3, CACNA2D4, CACNB1, CACNB2, CACNB3, CACNB4, CACNG2, CACNG5, CACNG6, CACNG7, CACNG8, CACTIN, CACUL1, CACYBP, CAD, CADM1, CADM4, CADPS2, CAGE1, CALB2, CALCOCO1, CALCR, CALD1, CALHM2, CALHM3,
CALHM5, CALM1, CALM2, CALM3, CALML4, CALR3, CALU, CALY, CAMK1, CAMK1D, CAMK2A, CAMK2B, CAMK2D, CAMK2G, CAMK2N1, CAMK2N2, CAMK4, CAMKK1, CAMKK2, CAMKMT, CAMKV, CAMLG, CAMSAP1, CAMTA1, CAMTA2,
CAND1, CAND2, CANT1, CANX, CAP1, CAP2, CAPG, CAPN1, CAPN10, CAPN11, CAPN13, CAPN14, CAPN15, CAPN2, CAPN5, CAPN7, CAPNS1, CAPRIN1, CAPRIN2, CAPS, CAPS2, CAPZA1, CAPZA2, CAPZB, CARD10,
CARD11, CARD19, CARD8, CARF, CARHSP1, CARINH, CARM1, CARMIL1, CARMIL2, CARMIL3, CARNMT1, CARS1, CARS2, CASC3, CASD1, CASKIN2, CASP2, CASP3, CASP6, CASP7, CASP8, CASP9, CASQ1, CAST, CASTOR1,
CASTOR2, CASTOR3P, CASZ1, CAT, CATIP, CATSPER4, CATSPERD, CATSPERE, CATSPERG, CAV1, CAV2, CBARP, CBFA2T2, CBFA2T3, CBL, CBLL1, CBLN1, CBLN3, CBR1, CBR3, CBR4, CBX1, CBX2, CBX3, CBX4,
CBX5, CBX6, CBX7, CBX8, CBY1, CC2D1A, CC2D1B, CC2D2A, CC2D2B, CCAR1, CCAR2, CCBE1, CCDC102A, CCDC102B, CCDC106, CCDC107, CCDC110, CCDC112, CCDC117, CCDC12, CCDC120, CCDC121, CCDC122, CCDC124, CCDC125,
CCDC126, CCDC127, CCDC134, CCDC136, CCDC137, CCDC138, CCDC14, CCDC142, CCDC146, CCDC148, CCDC149, CCDC15, CCDC150, CCDC154, CCDC157, CCDC159, CCDC160, CCDC163, CCDC167, CCDC169, CCDC170, CCDC171, CCDC174, CCDC18, CCDC183,
CCDC184, CCDC185, CCDC186, CCDC190, CCDC191, CCDC192, CCDC194, CCDC197, CCDC22, CCDC24, CCDC28A, CCDC28A-AS1, CCDC28B, CCDC3, CCDC30, CCDC32, CCDC33, CCDC34, CCDC38, CCDC39, CCDC40, CCDC42, CCDC43, CCDC47, CCDC51,
CCDC57, CCDC59, CCDC6, CCDC61, CCDC62, CCDC63, CCDC66, CCDC68, CCDC7, CCDC71L, CCDC74A, CCDC74B, CCDC77, CCDC78, CCDC8, CCDC80, CCDC82, CCDC83, CCDC85A, CCDC85B, CCDC85C, CCDC86, CCDC87, CCDC88A, CCDC88B,
CCDC88C, CCDC9, CCDC90B, CCDC91, CCDC92, CCDC97, CCDC9B, CCHCR1, CCKBR, CCL2, CCL27, CCN1, CCN2, CCN3, CCN5, CCNA1, CCNA2, CCNB1, CCNB1IP1, CCNB2, CCNC, CCND1, CCND3, CCNDBP1, CCNE1,
CCNE2, CCNF, CCNG1, CCNG2, CCNH, CCNI, CCNI2, CCNJ, CCNJL, CCNL1, CCNL2, CCNO, CCNQ, CCNT1, CCNT2, CCNY, CCNYL1, CCP110, CCPG1, CCR10, CCR2, CCS, CCSAP, CCSER2, CCT2,
CCT3, CCT4, CCT6A, CCT6B, CCT7, CCT8, CCZ1, CCZ1B, CD151, CD163, CD164, CD177, CD200R1L, CD22, CD24, CD276, CD2AP, CD2BP2, CD302, CD37, CD44, CD46, CD47, CD55, CD58,
CD59, CD6, CD63, CD68, CD7, CD70, CD72, CD79A, CD79B, CD81, CD82, CD83, CD9, CD93, CD99, CD99L2, CDA, CDAN1, CDC123, CDC14A, CDC14B, CDC16, CDC20, CDC20B, CDC23,
CDC25A, CDC25B, CDC25C, CDC26, CDC27, CDC34, CDC37, CDC37L1, CDC40, CDC42, CDC42BPA, CDC42BPB, CDC42EP1, CDC42EP2, CDC42EP3, CDC42EP4, CDC42EP5, CDC42SE1, CDC42SE2, CDC45, CDC50A, CDC5L, CDC6, CDC73, CDCA2,
CDCA3, CDCA5, CDCA7, CDCA7L, CDCA8, CDCP1, CDCP2, CDH2, CDH20, CDH22, CDH23, CDH24, CDH3, CDH4, CDH7, CDHR1, CDHR2, CDHR3, CDHR5, CDIN1, CDIP1, CDIPT, CDK1, CDK10, CDK11A,
CDK12, CDK13, CDK16, CDK17, CDK18, CDK19, CDK2, CDK20, CDK2AP1, CDK2AP2, CDK3, CDK4, CDK5, CDK5R1, CDK5R2, CDK5RAP1, CDK5RAP2, CDK5RAP3, CDK6, CDK7, CDK8, CDK9, CDKL1, CDKL2, CDKL3,
CDKL5, CDKN1A, CDKN1B, CDKN2A, CDKN2AIP, CDKN2B, CDKN2C, CDKN3, CDNF, CDO1, CDPF1, CDR2, CDR2L, CDS1, CDT1, CDV3, CDX2, CDYL, CDYL2, CEACAM1, CEACAM19, CEACAM21, CEACAM6, CEACAM7, CEBPA,
CEBPB, CEBPG, CEBPZ, CECR2, CEL, CELF1, CELF2, CELF3, CELF4, CELF5, CELF6, CELSR1, CELSR2, CELSR3, CEMIP, CEMIP2, CENATAC, CEND1, CENPA, CENPBD1P, CENPE, CENPF, CENPH, CENPI, CENPL,
CENPM, CENPN, CENPO, CENPP, CENPQ, CENPS, CENPS-CORT, CENPT, CENPU, CENPV, CENPW, CENPX, CEP104, CEP112, CEP120, CEP126, CEP128, CEP131, CEP135, CEP15, CEP152, CEP162, CEP164, CEP170, CEP170B,
CEP19, CEP192, CEP20, CEP250, CEP290, CEP295, CEP295NL, CEP350, CEP41, CEP43, CEP44, CEP55, CEP57, CEP57L1, CEP63, CEP68, CEP70, CEP72, CEP76, CEP78, CEP83, CEP85, CEP89, CEP95, CEP97,
CEPT1, CER1, CERCAM, CERK, CERKL, CERS2, CERS4, CERS5, CERS6, CERT1, CES2, CES5A, CETN2, CETN3, CFAP100, CFAP119, CFAP126, CFAP144, CFAP157, CFAP161, CFAP184, CFAP20, CFAP206, CFAP20DC, CFAP210,
CFAP221, CFAP251, CFAP263, CFAP276, CFAP298, CFAP298-TCP10L, CFAP299, CFAP300, CFAP410, CFAP418, CFAP43, CFAP46, CFAP52, CFAP53, CFAP54, CFAP57, CFAP58, CFAP65, CFAP68, CFAP69, CFAP73, CFAP74, CFAP77, CFAP90, CFAP96,
CFAP97, CFAP99, CFD, CFDP1, CFI, CFL1, CFL2, CFLAR, CGA, CGB7, CGGBP1, CGN, CGNL1, CGRRF1, CH25H, CHAC1, CHAC2, CHADL, CHAF1A, CHAF1B, CHAMP1, CHCHD10, CHCHD2, CHCHD3, CHCHD4,
CHCHD5, CHCHD7, CHCT1, CHD1, CHD1L, CHD2, CHD3, CHD4, CHD5, CHD6, CHD7, CHD8, CHD9, CHDH, CHEK1, CHEK2, CHERP, CHFR, CHGA, CHGB, CHI3L2, CHIC2, CHID1, CHIT1, CHKA,
CHKB, CHKB-CPT1B, CHL1, CHLSN, CHML, CHMP1B, CHMP2A, CHMP2B, CHMP3, CHMP4A, CHMP4B, CHMP4C, CHMP7, CHN1, CHN2, CHORDC1, CHP1, CHP2, CHPF, CHPF2, CHPT1, CHRAC1, CHRD, CHRDL1, CHRM1,
CHRM3, CHRNA3, CHRNA4, CHRNA5, CHRNA7, CHRNA9, CHRNB1, CHRNB2, CHRNB4, CHRNE, CHRNG, CHST11, CHST12, CHST13, CHST14, CHST15, CHST3, CHST7, CHST8, CHSY1, CHSY3, CHTF18, CHTF8, CHUK, CHURC1,
CHURC1-FNTB, CIAO1, CIAO2B, CIAO3, CIAPIN1, CIART, CIB1, CIB2, CIBAR1, CIBAR2, CIC, CIDEB, CIDEC, CIITA, CILP, CILP2, CIMAP1C, CIMAP3, CIMIP2C, CIMIP5, CIMIP6, CINP, CIP2A, CIRBP, CIROP,
CIROZ, CIRSR, CISD1, CISD2, CISD3, CISH, CIT, CITED1, CITED2, CIZ1, CKAP2, CKAP2L, CKAP4, CKAP5, CKB, CKLF, CKLF-CMTM1, CKM, CKMT2, CKS1B, CLASP1, CLASP2, CLASRP, CLBA1, CLCC1,
CLCF1, CLCN2, CLCN3, CLCN5, CLCN6, CLCN7, CLCNKA, CLCNKB, CLDN1, CLDN12, CLDN15, CLDN16, CLDN19, CLDN2, CLDN23, CLDN3, CLDN4, CLDN6, CLDN7, CLDND1, CLDND2, CLEC11A, CLEC2D, CLEC4G, CLGN,
CLIC1, CLIC3, CLIC4, CLINT1, CLIP1, CLIP2, CLIP4, CLK1, CLK2, CLK3, CLMB, CLMP, CLN3, CLN5, CLN6, CLN8, CLNS1A, CLOCK, CLP1, CLPB, CLPP, CLPSL2, CLPTM1, CLPTM1L, CLPX,
CLRN3, CLSPN, CLSTN1, CLSTN3, CLTA, CLTB, CLTC, CLTCL1, CLU, CLUH, CLUL1, CLVS2, CLYBL, CMBL, CMC1, CMC2, CMC4, CMKLR2, CMPK1, CMPK2, CMSS1, CMTM3, CMTM4, CMTM7, CMTM8,
CMTR1, CMTR2, CNBD2, CNBP, CNDP2, CNEP1R1, CNGA1, CNGA4, CNIH2, CNIH3, CNIH4, CNKSR1, CNKSR2, CNKSR3, CNN1, CNN2, CNN3, CNNM2, CNNM3, CNNM4, CNOT1, CNOT10, CNOT11, CNOT12, CNOT2,
CNOT3, CNOT4, CNOT6, CNOT6L, CNOT7, CNOT8, CNOT9, CNP, CNPPD1, CNPY1, CNPY2, CNPY4, CNR1, CNRIP1, CNST, CNTD1, CNTFR, CNTLN, CNTN1, CNTN2, CNTN4, CNTN5, CNTNAP1, CNTNAP2, CNTNAP3,
CNTNAP3B, CNTRL, CNTROB, COA1, COA3, COA4, COA5, COA6, COA7, COA8, COASY, COBL, COBLL1, COCH, COG2, COG3, COG4, COG5, COG6, COG7, COG8, COIL, COL12A1, COL13A1, COL14A1,
COL16A1, COL17A1, COL18A1, COL1A1, COL20A1, COL21A1, COL23A1, COL24A1, COL25A1, COL27A1, COL2A1, COL4A1, COL4A2, COL4A3, COL4A4, COL4A5, COL4A6, COL5A1, COL6A1, COL6A2, COL7A1, COL8A1, COL9A2, COL9A3, COLGALT1,
COLQ, COMMD1, COMMD10, COMMD2, COMMD3, COMMD3-BMI1, COMMD4, COMMD6, COMMD7, COMMD9, COMT, COMTD1, COP1, COPA, COPB1, COPB2, COPE, COPG1, COPG2, COPRS, COPS2, COPS3, COPS4, COPS5, COPS6,
COPS7A, COPS7B, COPS8, COPS9, COPZ1, COQ10A, COQ10B, COQ3, COQ4, COQ5, COQ6, COQ7, COQ8A, COQ8B, COQ9, CORIN, CORO1A, CORO1B, CORO1C, CORO2A, CORO2B, CORO6, CORO7, CORO7-PAM16, COTL1,
COX10, COX11, COX14, COX15, COX16, COX17, COX19, COX20, COX4I1, COX5A, COX5B, COX6A1, COX6B1, COX6B2, COX6C, COX7A2L, COX7C, COX8A, COXFA4, COXFA4L2, COXFA4L3, CPA5, CPAMD8, CPAP, CPD,
CPE, CPEB1, CPEB2, CPEB3, CPEB4, CPED1, CPLANE1, CPLANE2, CPLX1, CPLX2, CPLX3, CPM, CPNE1, CPNE2, CPNE3, CPNE5, CPNE6, CPNE8, CPOX, CPQ, CPS1, CPSF1, CPSF2, CPSF3, CPSF4,
CPSF4L, CPSF6, CPSF7, CPT1C, CPT2, CPTP, CPVL, CR1, CR1L, CR2, CRABP1, CRABP2, CRACD, CRACDL, CRACR2A, CRACR2B, CRADD, CRAT, CRBN, CRCP, CRCT1, CREB1, CREB3, CREB3L1, CREB3L2,
CREB3L4, CREB5, CREBBP, CREBL2, CREBRF, CREBZF, CREG1, CREG2, CRELD1, CRELD2, CREM, CRHR1, CRHR2, CRIP1, CRIP2, CRIP3, CRIPAK, CRIPT, CRIPTO, CRISPLD1, CRISPLD2, CRK, CRKL, CRLF1, CRLF3,
CRLS1, CRMP1, CROCC, CROCC2, CROT, CRPPA, CRTAC1, CRTAP, CRTC1, CRTC2, CRTC3, CRX, CRY2, CRYAB, CRYBA2, CRYBG1, CRYBG2, CRYBG3, CRYL1, CRYM, CRYZ, CRYZL1, CS, CSAD, CSDC2,
CSE1L, CSF1, CSF3, CSGALNACT1, CSGALNACT2, CSHL1, CSK, CSKMT, CSMD2, CSNK1A1, CSNK1D, CSNK1E, CSNK1G1, CSNK1G2, CSNK1G3, CSNK2A2, CSNK2B, CSPG4, CSPG5, CSPP1, CSRNP1, CSRNP2, CSRNP3, CSRP2, CST1,
CST2, CST4, CST9, CSTF1, CSTF2, CSTF2T, CSTF3, CSTPP1, CT62, CTBP1, CTBP2, CTBS, CTC1, CTCF, CTCFL, CTDNEP1, CTDP1, CTDSP1, CTDSP2, CTDSPL, CTDSPL2, CTF1, CTH, CTHRC1, CTIF,
CTNNA1, CTNNA2, CTNNAL1, CTNNB1, CTNNBIP1, CTNNBL1, CTNND1, CTNND2, CTNS, CTPS1, CTPS2, CTR9, CTSA, CTSB, CTSC, CTSD, CTSH, CTSK, CTSV, CTSZ, CTTN, CTTNBP2, CTTNBP2NL, CTU1, CTU2,
CTXND1, CUEDC1, CUEDC2, CUL1, CUL2, CUL3, CUL4A, CUL4B, CUL5, CUL7, CUL9, CUTA, CUTC, CUX1, CUX2, CUZD1, CWC15, CWC27, CWF19L1, CX3CL1, CXADR, CXCL1, CXCL12, CXCL16, CXCL17,
CXCL3, CXCR2, CXCR4, CXorf38, CXorf58, CXXC1, CXXC4, CXXC5, CYB561, CYB561A3, CYB561D1, CYB561D2, CYB5A, CYB5D1, CYB5D2, CYB5R2, CYB5R3, CYB5R4, CYB5R5, CYBA, CYBC1, CYBRD1, CYC1, CYCS, CYFIP1,
CYFIP2, CYGB, CYLD, CYP11A1, CYP17A1, CYP1A1, CYP1B1, CYP20A1, CYP24A1, CYP26A1, CYP26B1, CYP27B1, CYP27C1, CYP2E1, CYP2J2, CYP2R1, CYP2S1, CYP2U1, CYP2W1, CYP39A1, CYP46A1, CYP4B1, CYP4F22, CYP4F3, CYP4V2,
CYP4X1, CYP51A1, CYREN, CYRIA, CYRIB, CYS1, CYSTM1, CYTH1, CYTH2, CYTH3, CYTIP, CZIB, D2HGDH, DAAM1, DAAM2, DAB1, DAB2, DAB2IP, DACH1, DACT1, DAD1, DAG1, DAGLA, DAGLB, DALRD3,
DAND5, DAO, DAP, DAP3, DAPK1, DAPK2, DAPK3, DAPL1, DARS1, DARS2, DAW1, DAXX, DAZAP1, DAZAP2, DBF4, DBF4B, DBH, DBI, DBN1, DBNDD1, DBNDD2, DBP, DBR1, DBT, DBX2,
DCAF11, DCAF13, DCAF15, DCAF16, DCAF17, DCAF4, DCAF5, DCAF6, DCAF7, DCAF8, DCAKD, DCBLD1, DCBLD2, DCDC2, DCDC2B, DCHS2, DCK, DCLK1, DCLK2, DCLK3, DCLRE1A, DCLRE1B, DCLRE1C, DCP1A, DCP1B,
DCP2, DCPH1, DCST2, DCTD, DCTN1, DCTN2, DCTN4, DCTN5, DCTN6, DCTPP1, DCUN1D1, DCUN1D2, DCUN1D3, DCUN1D4, DCXR, DDA1, DDAH1, DDAH2, DDB1, DDB2, DDC, DDHD1, DDHD2, DDI2, DDIAS,
DDIT3, DDIT4, DDIT4L, DDN, DDOST, DDR1, DDX1, DDX11, DDX18, DDX19A, DDX19B, DDX21, DDX23, DDX24, DDX27, DDX28, DDX31, DDX39A, DDX39B, DDX3X, DDX41, DDX42, DDX46, DDX47, DDX49,
DDX5, DDX50, DDX51, DDX52, DDX54, DDX55, DDX56, DDX59, DDX6, DDX60L, DEAF1, DECR1, DECR2, DEDD, DEDD2, DEF6, DEF8, DEGS1, DEGS2, DEK, DELE1, DELEC1, DEMA1, DENND11, DENND1A,
DENND1B, DENND1C, DENND2A, DENND2B, DENND2C, DENND2D, DENND3, DENND4A, DENND4B, DENND4C, DENND5A, DENND5B, DENND6A, DENND6B, DENR, DEPDC1, DEPDC1B, DEPDC4, DEPDC5, DEPDC7, DEPP1, DERA, DERL1, DERL2, DERL3,
DERPC, DES, DESI1, DESI2, DET1, DEUP1, DEXI, DFFA, DFFB, DGAT1, DGAT2, DGCR2, DGCR6L, DGCR8, DGKA, DGKE, DGKG, DGKH, DGKQ, DGKZ, DGLUCY, DGUOK, DHCR24, DHCR7, DHDDS,
DHDH, DHFR2, DHODH, DHPS, DHRS11, DHRS12, DHRS13, DHRS3, DHRS4, DHRS7, DHRS7B, DHRS7C, DHRSX, DHTKD1, DHX15, DHX16, DHX29, DHX30, DHX32, DHX33, DHX34, DHX35, DHX36, DHX37, DHX38,
DHX40, DHX57, DHX58, DHX8, DHX9, DIABLO, DIAPH1, DIAPH3, DICER1, DIDO1, DIMT1, DIO3, DIP2A, DIP2B, DIP2C, DIP2C-AS1, DIPK1A, DIPK1B, DIPK2A, DIRAS1, DIRAS2, DIS3, DIS3L, DIS3L2, DISC1,
DISP1, DISP3, DIXDC1, DKC1, DKK1, DKK2, DKKL1, DLAT, DLC1, DLD, DLEU1, DLG1, DLG2, DLG3, DLG4, DLG5, DLGAP1, DLGAP2, DLGAP3, DLGAP4, DLGAP5, DLK1, DLK2, DLL3, DLL4,
DLST, DLX1, DLX3, DLX4, DLX6, DMAC2, DMAC2L, DMAP1, DMC1, DMKN, DMPK, DMRT3, DMRTA1, DMTF1, DMTN, DMWD, DMXL1, DMXL2, DNA2, DNAAF1, DNAAF10, DNAAF19, DNAAF2, DNAAF3, DNAAF5,
DNAAF6, DNAAF8, DNAAF9, DNAH1, DNAH10, DNAH11, DNAH12, DNAH14, DNAH2, DNAH6, DNAH7, DNAI1, DNAI3, DNAI4, DNAI7, DNAJA1, DNAJA2, DNAJA3, DNAJB1, DNAJB11, DNAJB12, DNAJB14, DNAJB2, DNAJB4, DNAJB5,
DNAJB6, DNAJB9, DNAJC1, DNAJC10, DNAJC11, DNAJC13, DNAJC14, DNAJC16, DNAJC17, DNAJC18, DNAJC19, DNAJC2, DNAJC21, DNAJC22, DNAJC25, DNAJC25-GNG10, DNAJC27, DNAJC28, DNAJC3, DNAJC30, DNAJC4, DNAJC5, DNAJC5B, DNAJC6, DNAJC7,
DNAJC8, DNAJC9, DNAL1, DNAL4, DNALI1, DNASE1, DNASE1L2, DNASE2, DND1, DNER, DNHD1, DNM1, DNM1L, DNM2, DNM3, DNMBP, DNMT1, DNMT3A, DNMT3B, DNPEP, DNTTIP1, DNTTIP2, DOC2A, DOC2B, DOCK1,
DOCK11, DOCK2, DOCK3, DOCK4, DOCK5, DOCK6, DOCK7, DOCK8, DOCK9, DOHH, DOK1, DOK4, DOK7, DOLK, DOLPP1, DONSON, DOP1A, DOP1B, DOT1L, DPAGT1, DPCD, DPEP1, DPEP2, DPF1, DPF2,
DPF3, DPH1, DPH2, DPH3, DPH5, DPH6, DPH7, DPM1, DPM3, DPP3, DPP4, DPP8, DPP9, DPY19L1, DPY19L2, DPY19L3, DPY19L4, DPY30, DPYSL2, DPYSL3, DPYSL4, DPYSL5, DR1, DRAM1, DRAM2,
DRAXIN, DRC1, DRC10, DRC12, DRC2, DRC3, DRC4, DRC5, DRC8, DRC9, DRD1, DRD2, DRD3, DRD4, DRG1, DRG2, DROSHA, DSC2, DSCAML1, DSCC1, DSE, DSN1, DSP, DST, DSTN,
DSTYK, DTD1, DTD2, DTL, DTNA, DTNB, DTWD1, DTWD2, DTX1, DTX3L, DTX4, DTYMK, DUOX2, DUS1L, DUS3L, DUS4L, DUSP1, DUSP10, DUSP11, DUSP12, DUSP13B, DUSP14, DUSP15, DUSP16, DUSP18,
DUSP19, DUSP26, DUSP3, DUSP4, DUSP6, DUSP7, DUSP8, DUSP9, DVL1, DVL2, DXO, DYDC2, DYM, DYNC1H1, DYNC1I1, DYNC1LI1, DYNC1LI2, DYNC2H1, DYNC2I1, DYNC2I2, DYNC2LI1, DYNLL1, DYNLL2, DYNLRB1, DYNLRB2,
DYNLT2, DYNLT2B, DYNLT3, DYNLT4, DYRK1A, DYRK1B, DYRK2, DYRK3, DYRK4, DYSF, DZANK1, DZIP1, DZIP1L, DZIP3, E2F1, E2F3, E2F5, E2F6, E2F7, E2F8, E4F1, EAF1, EAF2, EAPP, EARS2,
EBAG9, EBF1, EBF2, EBF3, EBF4, EBI3, EBNA1BP2, EBP, EBPL, ECD, ECE1, ECEL1, ECH1, ECHDC1, ECHDC2, ECHDC3, ECI1, ECI2, ECM1, ECPAS, ECSIT, EDA, EDAR, EDARADD, EDC3
